GO term: actin filament branching
Species: Homo sapiens
Database: Gene Ontology annotations
Description: The formation of daughter actin filament branches at an angle on the sides of preexisting mother filaments.
Identifier: GO:0090135
Parent terms: is a actin filament organization
Aspect: biological process
Evidence codes: IDA direct assay

Genes annotated directly (1):
- CORO1B (coronin 1B): involved in, IDA PMID:18775315
